Gene list: myeloid cell homeostasis
Species: Homo sapiens
Database: Harmonizome dataset GO Biological Process Annotations
Description: The process of regulating the proliferation and elimination of myeloid cells such that the total number of myeloid cells within a whole or part of an organism is stable over time in the absence of an outside stimulus. (Gene Ontology, GO_0002262)
Link: http://amigo.geneontology.org/amigo/term/GO:0002262
Set type: biological process
Association: gene-biological process associations from curated gene annotations
Measurement: association by literature curation

Genes (19):
BAK1, SOD1, MECOM, ANXA1, BCL2L11, JAM3, BAX, IREB2, PDE4B, RPS24, PRDX1, FANCC, RPS17, AXL, FOXP3, HMOX1, NCKAP1L, NCSTN, HOXB6
